Organism: Homo sapiens
Source: Harmonizome dataset GeneRIF Biological Term Annotations
Set type: biological term
Association: gene-biological term associations from literature-supported statements describing functions of genes
Measurement: association by literature curation

Genes (226):
TAAR5, LCE4A, LMTK1, KIT, HSPA1L, UBE2N, PPARG, GKAP1, GJB2, LCE1F, LCE5A, CDH1, LHCGR, ACE2, TAAR9, PHF5A, ATL1, CDK6, RNF212, TAAR6, SOD1, IFNL3, FGF7, SLC13A2, TNFSF10,
LCE2B, HCFC1, ERO1A, PDGFRA, TNFRSF8, LCMT2, OCA2, DPEP3, IDO1, LCE2C, HMHB1, PIK3R2, OLFML3, GAS6, LCE1E, TAS2R38, LCE1A, LIMK1, TRAF3IP3, COL4A6, PROK1, LCE2A, BSN, MBL2, TARDBP,
DRD2, OPTN, PRSS1, FAM114A1, VIP, ADIPOQ, RBM19, VTCN1, NUDT2, TAAR8, APC, CC2D1A, LCE3D, CD248, GH1, TEAD4, ABCB1, ARHGAP8, PTEN, GSK3A, HTR4, COG6, FFAR1, TRPC6, CD36,
ERI2, IL3, SCD5, MAP6D1, LRP1, ANGPT1, NOTCH1, PTPRJ, TBC1D15, IL10, SLBP, LCE1C, SELENOT, LCE1D, TAAR2, CC2D1B, NUDT4, TNFRSF1A, DAW1, POGLUT2, HS3ST1, H2AJ, HSPA1A, ROR2, ADORA2A,
GP2, MYC, F5, PERP, MAPT, IL23R, NGB, KNSTRN, LCE3A, PIK3CA, TGFB2, WHRN, ACD, MIF4GD, GHRH, VEGFA, LCE2D, TOP1, TERC, GINS3, SMN1, CDH22, GLTP, CGNL1, TAAR1,
ARHGEF15, KAZALD1, TUBB3, GNA15, LCE1B, HNF4A, SLC22A6, KLF4, CPXM1, KHDC3L, SPDYE1, TAAR3P, PADI4, RBM39, GALNS, CPSF6, IGFBP1, FN3K, STAT3, PKP2, SRRT, WWTR1, SH3TC2, FOXP2, AKT1,
HMGB1, UQCC1, COL4A5, MAVS, PPARA, FN3KRP, GATA6, SERPINF1, CADM1, MED28, TP53, SHMT2, SLC39A11, APOBEC3G, GHRL, BNIP3, AFDN, TCP1, TOP1MT, TAAR4P, MT-ATP6, PCDH11X, CACNA1A, LCE3C, TEAD3,
GFER, FSHR, GNRHR, TNKS, NCOR1, CYP19A1, LCE3B, CXCL8, CFH, TSPYL2, ADCY4, TRAPPC1, STAT1, MTFMT, CLEC9A, SLC13A5, TAAR7P, LCE3E, IL6, BRCA1, PIK3CB, PGR, ABL1, CTNNB1, WWOX,
HSPA1B, COL2A1, MASTL, PLSCR1, IDUA, TLX2, PIK3R1, IL1A, PON1, OTOF, HLA-G, C9orf72, ERBB2, CYP24A1, C2CD2L, SUCNR1, HSP90B1, ESR1, STK11, ARL6IP5, BCKDHA, TNF, KMT2A, CHORDC1, XIST,
CFHR1

Gene list: paper
